# chromaffin granule (GO:0042583)

Organism: Mus musculus
Source: miEAA, GO Annotations indirect mature

microRNAs (16):
- mmu-miR-30c-5p
- mmu-miR-30a-5p
- mmu-miR-224-5p
- mmu-miR-384-5p
- mmu-miR-3470b
- mmu-miR-1894-3p
- mmu-miR-7b-5p
- mmu-miR-1943-5p
- mmu-miR-320-3p
- mmu-miR-599
- mmu-miR-30e-5p
- mmu-miR-125b-2-3p
- mmu-miR-30b-5p
- mmu-miR-1970
- mmu-miR-875-3p
- mmu-miR-30d-5p
